Disease: meningioma
Species: Homo sapiens
Database: GenCC gene-disease validity submissions
Identifier: MONDO:0016642

Genes (1):
- NTHL1 (nth like DNA glycosylase 1): limited (autosomal recessive, Ambry Genetics)
